# dyscalculia

Organism: Rattus norvegicus
Source: Rat Genome Database disease ontology annotations
Evidence codes: ISO sequence orthology

A learning disability involving a math disability can cause such difficulties as learning math concepts (such as quantity, place value, and time), difficulty memorizing math facts, difficulty organizing numbers, and understanding how problems are organized on the page.

Genes annotated directly (4):
- Cnksr2 (connector enhancer of kinase suppressor of Ras 2): ISO from ClinVar PMID:25741868
- Kcna1 (potassium voltage-gated channel subfamily A member 1): ISO from ClinVar PMID:25741868
- Scn8a (sodium voltage-gated channel alpha subunit 8): ISO from ClinVar PMID:23708187
- Smc1a (structural maintenance of chromosomes 1A): ISO from ClinVar

Identifier: DOID:12568
Synonyms: acalculia; Acquired Dyscalculia; Developmental Dyscalculia; disorder of arithmetical skills; Dyscalculias; mathematics disorder
Parent terms: is a learning disability
